Ixodes pacificus: curated Gene Ontology annotations
Source: UniProt-GOA
Evidence codes: ISS sequence or structural similarity

extracellular region (cellular component, GO:0005576)
- Q6B8D2 (Ixodegrin-Ip): located in, ISS
